# putrescine oxidase activity

Organism: Sus scrofa
Source: Gene Ontology annotations
Aspect: molecular function
Evidence codes: EXP inferred from experiment; IDA direct assay; IEA electronic annotation; ISS sequence or structural similarity

Catalysis of the reaction: H2O + O2 + putrescine = 4-aminobutanal + H2O2 + NH4+.

Genes annotated directly (1):
- AOC1 (amine oxidase copper containing 1): enables, IDA (has input metronidazole) PMID:7626074; EXP PMID:8144586; ISS; IEA

Identifier: GO:0050232
Synonyms: putrescine:oxygen oxidoreductase (deaminating)
Parent terms: is a diamine oxidase activity
